Kinome_836
Homo sapiens, DSigDB

Evidence: kinase inhibitor profiling, Roche panel

Targets (4):
- PRKCD (protein kinase C delta): Ki 7.94328 nM
- CDC7 (cell division cycle 7): Ki 12.5893 nM
- CAMK2D (calcium/calmodulin dependent protein kinase II delta): Ki 10.0 nM
- MAP4K4 (mitogen-activated protein kinase kinase kinase kinase 4): Ki 6.30957 nM
